GO term: side of membrane
Species: Bos taurus
Database: Gene Ontology annotations
Description: A cellular component consisting of one leaflet of a membrane bilayer and any protein embedded or anchored in it or attached to its surface.
Identifier: GO:0098552
Parent terms: is a cellular anatomical structure; part of membrane
Child terms with annotated genes: external side of plasma membrane (223); cytoplasmic side of membrane (144); lumenal side of membrane (18)
Aspect: cellular component
Further genes annotated only to more specific terms: 375
Evidence codes: IEA electronic annotation

Genes annotated directly (1):
- PTPRC (protein tyrosine phosphatase receptor type C): located in, IEA
